# SOX12 (SRY-box transcription factor 12)

Organism: Homo sapiens
Source: ChEA3 tissue library, circulatory
Content: genes co-expressed with the factor in samples of this tissue

Co-expressed genes (300):
HNRNPA0, JUND, TAPBP, HOXA3, NUDT17, DEDD, FBXO46, DMWD, GDF11, MAZ, PCBP2, HOMEZ, COPS7B, CASKIN1, SLITRK1, DNMT3A, PEDS1, FKBP1C, RP11-111F16.2, CFAP157, SALL4, CTD-2583A14.11, RNF122, FKBP9P1, AC008686.1,
SLC29A4, BAP1, DNAJB5P1, FOXD2, FAM110D, COG8, SLC4A1, ZNF764, CIAO3, ZNF414, LTB4R, BRICD5, IRF2BPL, MIR1915HG, PRRT2, RHOXF2B, TMEM38A, HTR1D, APOBEC3F, ACTMAP, UBXN6, FGD1, RHOXF2, CNTD1, ZDHHC8BP,
TLNRD1, DUSP7, HOXA5, GCM1, ASB16, DCAKD, TBX6, MTHFSD, ETV6, GTF3C5, TRIM45, PAQR7, IL1RAPL1, RCC2, ZNF786, RAPGEF4, PNPO, ZNF362, FZD5, PAX6, USP27X, PIGQ, TXN2, NUTF2, ARK2C,
YY1, CHRAC1, MSI1, CNOT9, RPS3AP46, FAM124A, FIS1, RNF215, MARCKSL1P2, NEK8, HTATSF1P1, AFMID, RND1, TMEM200C, C2orf68, YTHDF1, CTD-2369P2.12, DLX6, AC004386.4, KSR2, ANKRD13B, CLDN11, ZNF579, SLC25A48, TBR1,
ASB8, RP1-283E3.4, METTL2A, ATP8A2, PDZD7, TBXA2R, NOG, BLOC1S3, SLC17A8, PCDHA5, ZC3HAV1L, ZNF688, RP5-928E24.4, CRB1, PPP3CA, KLLN, SULT1A1, MAX, LSM14B, ARID3A, ZNF2, KLHDC7A, GRM3, LRRC4C, LYPD4,
CTC-479C5.12, HMGN2P17, MRI1, IGHMBP2, AC091493.1, TMED4, SLITRK2, IFNL3P1, AC013470.8, RAD52, ARX, TUBBP1, RP11-154D6.2, Z97634.3, PLAG1, ZDHHC24, EEF1A1P31, INTS3, RND2, ARPC4, SCUBE1, RP11-628J14.1, CACNA1E, AC073055.2, APOOL,
ABC13-47656900H15.1, MARCHF6, ICA1, WNT3, KAT7, RPS13P2, PSPN, GJD2, GAL3ST4, MYO3B, CICP27, ASIC2, GGT6, OR9Q1, SIX3, RP11-613H2.2, ZC3H11B, CTD-2369P2.10, DPP6, RPL12P38, RP11-492D6.3, TOB2, SYT12, SPATA2, RP1-296G17.3,
MIXL1, AARS1P1, ABC12-47043100G14.2, ABHD17AP7, AC003958.6, AC004062.2, AC004866.1, AC005040.3, AC005042.1, AC005176.1, AC005176.3, AC005178.1, AC005626.3, AC005741.2, AC005777.3, AC005794.1, AC006070.12, AC006133.7, AC006328.1, AC006328.9, AC006335.10, AC006390.4, AC006499.9, AC007115.3, AC007322.1,
AC007322.3, AC007322.5, AC007742.3, AC007967.2, AC007967.4, AC008622.1, AC008641.1, AC008984.7, AC009161.1, LINC03052, AC009237.6, AC009477.7, AC009480.4, AC009491.1, AC009892.2, AC009947.5, AC009969.1, AC010086.5, AC010141.1, AC010141.6, AC010141.8, AC010154.2, AC010518.2, AC010518.3, AC011233.2,
AC011380.1, AC012005.2, AC012075.1, AC012363.1, AC013410.2, AC013442.1, AC015818.6, AC016734.1, AC018696.4, AC018880.1, AC018902.1, AC019185.3, AC022210.1, AC023274.4, AC023274.6, AC024082.3, AC026449.1, AC027124.2, AC027124.3, AC053503.2, AC055866.1, AC062016.3, AC063956.1, AC063956.2, AC068287.1,
AC069499.1, AC073130.2, AC073464.6, AC078974.2, AC087499.8, AC087651.1, AC090955.5, AC091069.1, AC091304.1, AC092170.1, AC092601.1, AC092628.3, AC097463.2, AC097499.2, AC098784.1, AC103563.3, AC103563.6, AC104581.1, AC105009.1, AC106901.1, AC112719.1, AC114755.2, AC126407.1, AC127391.3, AC133104.2,
AC136616.3, AC137675.1, AC138623.1, AC171558.2, ADAM20P3, AF196972.10, AF228730.5, AF238380.8, AGPAT5P1, AL031601.4, AL049872.1, AL135842.1, AL138751.1, AL158839.1, AL162426.1, AL356135.1, AL591704.7, AL645922.1, AP000244.11, AP000350.8, AP000567.27, AP000648.3, AP000705.6, AP000859.4, AP001506.1
